Organism: Mus musculus
Source: MSigDB 2026.2.Mm, GO biological process

Members (24):
Fabp3, Capn2, Pitpnm2, Idh1, Htr2b, Scp2, Rab38, Dgkh, Htr2a, Lpcat1, Lpin1, Erbb4, Pdgfb, Htr2c, Acsl3, Abca2, Bscl2, Adgrf5, Pitpnm1, Plch2, Pcx, Pdgfa, Nr1h4, Chp1

Set: GOBP_REGULATION_OF_PHOSPHOLIPID_BIOSYNTHETIC_PROCESS
regulation of phospholipid biosynthetic process
Exact source: GO:0071071
